Pancreas Function - Beta Cell
Mus musculus, PathWhiz, Enrichment Map gene sets

Identifier: PW122285
Note: members projected from human orthologs

Genes (18):
Abcc8, Cacna1a, Adcy10, Itpr3, Slc2a2, Gnaq, Rapgef4, Camkk1, Cacnb1, Chrm3, Gnb1, Gng2, Cacna2d2, Prkca, Rab3a, Glp1r, Plcb1, Vamp2
